1110008P14Rik
Mus musculus, miEAA, NPInter mature

microRNAs (2):
mmu-miR-296-5p, mmu-miR-299a-5p
